NONHSAG040057
Homo sapiens, miEAA, NPInter mature

microRNAs (10):
- hsa-miR-103a-2-5p
- hsa-miR-130a-3p
- hsa-miR-130b-3p
- hsa-miR-136-3p
- hsa-miR-15b-5p
- hsa-miR-301a-3p
- hsa-miR-301b-3p
- hsa-miR-3666
- hsa-miR-4295
- hsa-miR-454-3p
